regulation of exit from mitosis (GO:0007096)
Caenorhabditis elegans, WormEnrichr library GO Biological Process AutoRIF

Set type: genes linked to the term through PubMed papers that mention both

Genes (9):
gld-1, let-60, mbk-2, mel-26, unc-75, mei-1, cul-3, nekl-3, lig-4
